# peroxisomal importomer complex (GO:1990429)

Organism: Homo sapiens
Source: miEAA, GO Annotations indirect mature

microRNAs (43):
hsa-let-7a-5p hsa-miR-106a-3p hsa-miR-1237-3p hsa-miR-1248 hsa-miR-130a-3p hsa-miR-130b-3p hsa-miR-15a-5p hsa-miR-15b-5p hsa-miR-16-5p hsa-miR-195-5p hsa-miR-196a-5p hsa-miR-197-3p hsa-miR-301a-3p hsa-miR-301b-3p hsa-miR-3140-5p hsa-miR-3157-5p hsa-miR-330-3p hsa-miR-3616-5p hsa-miR-3666 hsa-miR-374c-5p hsa-miR-3925-3p hsa-miR-3929 hsa-miR-4293 hsa-miR-4295 hsa-miR-4452
hsa-miR-4478 hsa-miR-454-3p hsa-miR-4540 hsa-miR-4680-3p hsa-miR-4795-5p hsa-miR-515-5p hsa-miR-519a-3p hsa-miR-519b-3p hsa-miR-519c-3p hsa-miR-519e-5p hsa-miR-554 hsa-miR-573 hsa-miR-590-3p hsa-miR-615-3p hsa-miR-655-3p hsa-miR-6838-3p hsa-miR-6868-3p hsa-miR-766-3p
